Organism: Homo sapiens
Source: Enrichr library Enrichr Submissions TF-Gene Coocurrence
Set type: genes that most often occur with a transcription factor in gene lists submitted by users
Resource: http://amp.pharm.mssm.edu/Enrichr

Genes (299):
ABCA1, ABLIM1, ACTB, ACTG1, ACTN1, ACTN4, ACTR2, ACTR3, ADD3, AFF1, AHNAK, AKAP13, ALCAM, ALDOA, ANXA1, ANXA2, APLP2, APP, ARHGDIB, ARID5B, ARL6IP5, ARPC2, ASAP1, ASPH, ATP1B1,
ATP2A2, ATP2B1, ATRX, ATXN1, AURKB, B2M, BCL6, BCLAF1, BHLHE40, BMPR2, BNIP3L, BTG1, BTG2, CALD1, CALM1, CAMK2D, CANX, CAT, CAV1, CCND1, CCND2, CD164, CD44, CD47, CDK6,
CDKN1A, CELF2, CFL1, CFLAR, CHD9, CITED2, CLIC4, CLTC, CNBP, COLEC11, CPEB4, CRIM1, CSDE1, CSNK1A1, CSRP1, CTDSP2, CTNNB1, CTSB, CTSC, CYRIB, DAB2, DDIT4, DDR2, DDX17, DDX3X,
DDX5, DEK, DHX15, DLC1, DNPEP, DPYSL2, DST, DUSP1, DUSP6, EEF1A1, EEF2, EFNA2, EGR1, EIF1, EIF4A2, EIF4G2, EIF5, EMP1, ENO1, EPRS1, ERBIN, ETS1, FAM120A, FKBP5, FLNA,
FLNB, FN1, FNDC3B, FOS, FOXO3, FOXP1, FTH1, FYN, G3BP2, GAPDH, GLS, GLUL, GNAI2, GNAS, GNG12, GPI, GSN, HHAT, HIF1A, HIPK3, HMGB1, HNRNPA2B1, HNRNPC, HNRNPH1, HNRNPK,
HNRNPU, HOOK1, HOOK2, HSP90AA1, HSP90AB1, HSP90B1, HSPA5, HSPA8, HSPB1, HSPD1, ID2, IGF1R, IL6ST, IQGAP1, ITGAV, ITGB1, ITM2B, ITM2C, JAK1, JMJD1C, JUN, JUNB, KIF5B, KLF6, KMT2C,
KTN1, LAMP2, LCOR, LCP1, LDHA, LGALS1, LGALS3, LIMS1, LMNA, LNPEP, LPP, LRIG1, LRRFIP1, LUC7L3, MACF1, MALAT1, MARCKS, MAT2A, MATR3, MBNL2, MCL1, MEF2A, MEF2C, MLF2, MRPS12,
MRPS7, MSN, MTDH, MYC, MYCBP2, MYH9, NAP1L1, NCOA3, NDRG1, NEK7, NFAT5, NFE2L2, NFIA, NFIB, NFKBIA, NIPBL, NPM1, NR3C1, NRIP1, NRP1, NUCKS1, OSBPL8, OXR1, PABPC1, PALLD,
PAM, PCMTD1, PDCD4, PDLIM5, PDPK1, PICALM, PIK3R1, PKM, PLEC, POLR1G, PPP1CB, PPP1R12A, PPP3CA, PRG2, PRKACB, PRKAR1A, PRKCSH, PRNP, PRRC2C, PSAP, PTBP3, PTEN, PTP4A1, PTP4A2, PTP4A3,
PTPRC, PXDN, RABGAP1L, RAP1B, RBM39, RBMS1, RGS2, RHOA, RHOB, ROCK2, RORA, RPS24, RTN4, RUNX1, S100A10, SDCBP, SERBP1, SERPINB8, SF3B1, SGK1, SH3BGRL, SLC38A2, SMARCA2, SMC4, SPAG9,
SPARC, SPTBN1, SQSTM1, SRSF1, SRSF11, SRSF3, STAG2, STAT1, STAT3, SVIL, SYNCRIP, SYNE1, TACC1, TAGLN2, TBL1XR1, TCF12, TCF4, TFRC, TGFBI, TGFBR2, THBS1, TIMP2, TIMP3, TNPO1, TNRC6B,
TNS1, TPM1, TPM3, TPT1, TRA2B, TRAF3, TUBA1A, TUBB, TXNIP, UBC, UBE2D3, UTRN, VCL, VIM, WNK1, WSB1, YWHAZ, ZBTB20, ZEB1, ZEB2, ZFHX3, ZFP36, ZFP36L1, ZFP36L2

Set: MBNL1
